Organism: Mus musculus
Source: Gene Ontology annotations
Aspect: biological process
Evidence codes: IDA direct assay

Genes annotated directly (1):
- Clstn3 (calsyntenin 3): involved in, IDA PMID:36477540

GO term: negative regulation of lipid droplet fusion
Any process that stops, prevents, or reduces the frequency, rate or extent of lipid droplet fusion.
Identifier: GO:0160078
Parent terms: is a negative regulation of organelle organization
Regulates: negatively regulates lipid droplet fusion
